Gene list: Actin Cytoskeleton
Species: Homo sapiens
Database: Enrichr library Elsevier Pathway Collection
Set type: genes taking part in a curated pathway
Resource: http://www.transgene.ru/disease-pathways/

Genes (15):
- CDC42 (cell division cycle 42)
- VASP (vasodilator stimulated phosphoprotein)
- WAS (WASP actin nucleation promoting factor)
- GSN (gelsolin)
- LIMK1 (LIM domain kinase 1)
- CFL1 (cofilin 1)
- FSCN1 (fascin actin-bundling protein 1)
- ACTN1 (actinin alpha 1)
- TMOD1 (tropomodulin 1)
- AKT1 (AKT serine/threonine kinase 1)
- CFL2 (cofilin 2)
- WASF1 (WASP family member 1)
- CAPZA1 (capping actin protein of muscle Z-line subunit alpha 1)
- LIMK2 (LIM domain kinase 2)
- DSTN (destrin, actin depolymerizing factor)
